Structure: myelinating Schwann cell
Species: Danio rerio
Database: Alliance of Genome Resources curated wild-type expression
Description: A neuroglial cell of the peripheral nervous system which forms the insulating myelin sheaths of peripheral axons.
Identifier: ZFA:0009135
Synonyms: Schwann cells
Parent terms: is a insulating cell; is a glial cell (sensu Vertebrata); is a myelin accumulating cell; part of peripheral nervous system
Aspect: zebrafish anatomy

Genes expressed here (8):
- cldnk (claudin k): (Hatching:Long-pec, RNA in situ); (Adult, immunohistochemistry) PMID:22020875; 2 more
- egr2b (early growth response 2b): (Larval:Day 4, RNA in situ) PMID:16875686; (Larval:Protruding-mouth, RNA in situ) PMID:21965611
- foxd3 (forkhead box D3): (Hatching:Long-pec, RNA in situ) PMID:27418670
- mag (myelin associated glycoprotein): (Hatching:Long-pec, RNA in situ) PMID:25284327
- mbpa (myelin basic protein a): (Larval:Day 5, immunohistochemistry) PMID:27890673; (Larval:Protruding-mouth, RNA in situ) PMID:27366683; 7 more
- mbpb (myelin basic protein b): (Larval:Day 5, RNA in situ) PMID:24040667
- scn1bb (sodium channel, voltage-gated, type I, beta b): (Larval:Protruding-mouth, immunohistochemistry) PMID:19020043
- sox10 (SRY-box transcription factor 10): (Larval:Protruding-mouth, RNA in situ) PMID:39415595; (Larval:Protruding-mouth, RNA in situ) PMID:30286071; 1 more
